# PSMD1

Organism: Homo sapiens
Source: Harmonizome dataset Pathway Commons Protein-Protein Interactions
Set type: interacting protein
Association: protein-protein associations from low-throughput or high-throughput protein-protein interaction data
Measurement: association by data aggregation

proteasome (prosome, macropain) 26S subunit, non-ATPase, 1. The 26S proteasome is a multicatalytic proteinase complex with a highly ordered structure composed of 2 complexes, a 20S core and a 19S regulator. The 20S core is composed of 4 rings of 28 non-identical subunits; 2 rings are composed of 7 alpha subunits and 2 rings are composed of 7 beta subunits. The 19S regulator is composed of a base, which contains 6 ATPase subunits and 2 non-ATPase subunits, and a lid, which contains up to 10 non-ATPase subunits. Proteasomes are distributed throughout eukaryotic cells at a high concentration and cleave peptides in an ATP/ubiquitin-dependent process in a non-lysosomal pathway. An essential function of a modified proteasome, the immunoproteasome, is the processing of class I MHC peptides. This gene encodes the largest non-ATPase subunit of the 19S regulator lid, which is responsible for substrate recognition and binding. Alternatively spliced transcript variants have been found for this gene.[provided by RefSeq, Jul 2010] (NCBI Entrez Gene Database, 5707)

Genes (1485):
BAZ1A, EXOSC6, PRP4K, SRRM1, PHB1, UBE2S, GTF3C1, RNH1, GNL3, HSP90AB2P, ARPC2, DNAJC13, SNRNP70, CHD3, CWC27, SF3B2, SRPRB, CSTF3, FLNB, UBE2D1, VPS35, BTAF1, HNRNPDL, RUVBL1, SNRPD3,
PRPF8, ACTR5, SMC2, PPT1, SCCPDH, RPL3, CAPN2, PPP2R2A, KATNAL2, SUPV3L1, PUF60, DDX46, FLG, RNF20, WDR77, EXOC3, RPS3A, ANKFY1, MLEC, APC, EIF3B, RAD18, PPL, NTPCR, DDX39A,
MED12, RPL8, CTNNA1, KRT13, HIP1R, VPS36, RPS15A, AKAP8, RALY, U2AF1, KRT14, HDAC5, EEF1G, PABPC5, INO80, TAOK1, BUB3, DSP, PRKCD, BZW2, RPS24, SRSF3, MAP1B, HLA-B, ANAPC2,
MRPL45, MAD2L1, PTBP1, CUL4A, PPIA, NUP37, ABCF1, TANK, YEATS4, HSPH1, ABCF3, MED12L, RELA, PLEC, EIF2S1, RPL29, CDC27, TFE3, HEBP1, GNL2, KANSL1, DDX20, MED27, ANAPC1, KRI1,
NRDC, PSMB3, S100A8, STAT3, KTN1, RNF2, GFAP, DYNLL1, HDAC2, RPF2, ATAD1, EEA1, EHMT1, PSMD10, PPP1CB, MET, HNRNPD, TEX10, CKAP5, RXRB, SDHA, PSMA4, HSPD1, CNOT11, HUWE1,
ZBTB7C, PRPH, DDX42, EPPK1, SF3A1, SF3A2, DNAJC10, TPP1, SNX12, PRKACA, INO80C, COPE, MTHFD1, ERAL1, AHCY, NRIP1, ALDH1L2, WDR18, CCNE1, LMNA, RBBP4, RPL24, CTNND1, FUBP1, GAPDH,
DYNC1I2, PABPC1L, NUP155, HCFC1, PRKAB1, ESR1, PSMD11, SART1, DLAT, XRCC4, MVP, MRE11, NQO2, PAICS, BID, CLP1, STAU1, SURF4, BRD4, GTF3C5, SETX, MARK4, HNRNPA3, SUN2, PRKAA2,
SMARCE1, GIGYF1, SCAMP3, SUPT16H, MARK3, SLC7A6, SF3B3, HELLS, STAG1, GULP1, AP2M1, COPB2, MED4, ERCC1, WIZ, EXOC4, TPM4, SRSF7, RNF146, EXOC2, LDLRAP1, NCOA3, PES1, CTTN, CCNE2,
STAG2, CDKN2A, LCP1, DNM1L, ALYREF, RPS28, PPP2R5E, GTPBP1, ALB, CAPN3, ORC2, TNPO1, HSP90AA4P, XRN2, CLGN, RNF11, GEMIN6, MED17, EXOSC10, XRCC5, SMCHD1, SHROOM3, EPB41L3, DDB1, POLR2A,
RBBP7, ATXN10, PSMD5, HADHB, STAB1, ZNF875, PFKM, RPL13AP3, TUBB8, GFPT2, CNOT10, NCKAP1L, RPS5, CCNA1, DDX17, RGPD6, ECD, OPLAH, DEPDC7, DDX19A, DDR1, ANAPC4, MRPS9, TAF5L, GNAI3,
MARK1, RAD23A, RPL37A, DOCK8, ANLN, TUBAL3, TBL1XR1, RPL30, TOX4, HCFC2, UPF2, NDUFS1, GMPS, TRIM21, THOC2, UBA52, XPO5, HSPB1, SGPL1, RPN1, HSPA12A, MAP3K11, HNRNPL, SCN1A, RNF32-DT,
DYNC1LI1, CDC20, EIF2S2, ANXA2, TPR, CDK9, THOC1, ARID1A, RARS1, LUC7L2, CDC73, EHD4, KIF5A, SRSF2, NOP2, EIF3M, RPL7A, OXSR1, DLST, SPEN, NACC1, INTS1, BICD1, UBN1, SMARCB1,
STK4, BAG6, RBM43, RPSA, GPS2, FTSJ3, EIF2S3, LENG9, STUB1, DMAP1, FERMT1, PSMC3, ECPAS, KRT78, RPL17, ACOT8, PRKCSH, ATG2A, LGALS3BP, PRRC2C, AXIN2, HARS1, ILK, CAPG, HP1BP3,
KIF27, CCNT1, NCOR2, NOLC1, MSH2, RBMXL2, TNK1, PAAF1, HMGB1, HNRNPA1, KLHL12, PKN2, TECR, ZNF267, DYNC1LI2, KTI12, RAE1, ATP2A3, TNFRSF10D, AFG3L2, PRDX4, KMT2D, CAVIN1, DOCK5, PTBP3,
INTS12, SUMO2, KRT6B, RAD21, SIK2, EIF3G, LAMB2, KPNA1, DCLRE1B, RAD23B, CCNB1, ULK3, IARS2, PSMC6, RPS4Y1, GNAO1, HIRA, JUP, RBX1, RPS6KB2, YBX1, PCF11, RRM1, MED13, CAPRIN1,
ATM, SUGT1, ANAPC10, HSPA4, RCOR1, SUB1, LYAR, ADRM1, UBA5, NFIC, DPF2, ENO1, API5, COPB1, RBM25, RPL18, TUFM, KRT1, KIFBP, RIOK1, PSMA3, CAMK2D, SNRPE, ACTL6A, TNKS2,
HSP90AB4P, HADHA, RPL4, CCT6A, XPO6, RBM45, BMP2K, KIF2C, METTL13, MCRS1, PLK1, COPS6, PPP2CA, TP53BP1, HIC2, UTRN, DDOST, TNIK, RPS12, SPR, CAND1, CANX, TAF15, AKAP9, HNRNPUL2,
PRMT5, VARS1, EPRS1, RANBP2, H4C6, MDH1, DHX8, ARHGEF1, HSPA2, FZR1, BABAM1, SLC25A12, STK24, PFKL, RPL23A, SNRNP200, PSMA6, ESYT2, TCP1, RPL10A, YLPM1, CSDE1, ERLIN2, VRK1, BCAR3,
HEATR3, ELF2, GSK3A, SFPQ, DIDO1, IK, TAF12, OAZ3, MDM2, PARP1, HLTF, MCM6, PKP3, SLC25A13, MAP2K2, MAPK8, SUMO1, EIF3F, ANXA7, MRPS27, WAPL, CYRIB, TARS1, FRAT1, TRIM24,
CLCF1, RBM17, PRPF31, SRSF5, DDX3X, DNAJA1, AURKB, PDHB, IARS1, SMARCA2, IDH1, HNF4A, NCSTN, FAR1, CCT2, RPS6, CYRIA, INO80B, EFTUD2, TUBGCP4, UBL4A, DST, FEN1, DSC1, DIAPH1,
FLNA, DNAJA2, ATP6V1A, SRP68, NSF, ACTN2, PRPF4, HNRNPA2B1, CLINT1, NME2, RPS18, SART3, POLR3D, XRCC6, PSME2, NIBAN1, HSPA6, PSMD8, MAP2K4, AAK1, UMPS, PPP2R5D, ACTN4, CKAP4, RPS27A,
MIDEAS, GRK3, MYO1F, PSMD2, PSMA5, MARK2, UBA7, DTYMK, GRK2, PRDX3, RFX5, SMARCAD1, PUM2, SEPTIN7, SYNGAP1, CILK1, TMPO, NELFCD, RPL18A, POLR1A, RPL5, ATP1A2, AXIN1, NUAK1, ATP2B4,
PLS1, AFG2B, KARS1, AIMP2, TRIP12, EHD1, TP53, RACGAP1, PLRG1, ITGB2, NCAPH, PDPK1, POGZ, M6PR, SKP1, GLI3, CDC5L, ATRX, HSD17B4, RNF17, YY1, SEM1, HDLBP, PSMA1, PCBP2,
TOGARAM1, ABCD1, INO80E, ILKAP, SNUPN, ACTR3, HNRNPR, MYBBP1A, MYO3B, RBM12, BCAS2, DCTN1, RPS20, RPS25, ALDOA, DLGAP4, PNN, EXOC7, EPAS1, THOC6, GSKIP, RPS26, ZFP14, REX1BD, SNRPA1,
COPA, SUCLA2, PSMC4, PDIA6, SERPINB8, CDK3, SNRPD2, CAMKK2, MAGEE2, PRPF40A, ERCC6L, TFPT, SLC25A24, LRPPRC, PINK1, USO1, ATP1A4, COPS2, XPO1, RPL10, SRP54, SACK1H, SEC23B, PPM1D, ACTG1,
EBNA1BP2, ATP2B2, TWF1, DHCR7, SRP14, PTGS2, MED16, PIM1, GOLGB1, POLR1C, CAMK1D, KRT73, SNRPB2, VPS33A, UBE2E1, TRMT1L, PLAA, EIF2D, NUMA1, HTATSF1, RTCB, UBC, MRPS2, MELK, PRPF3,
CDK2, CNOT3, KNL1, SEPTIN9, IGF2BP3, PUM1, BCL7C, PSMB5, CTNNB1, SPTBN1, PSME4, ILF3, CNN1, ANAPC11, GSK3B, CPSF2, U2AF2, TAF9, SERBP1, LARP1, SRPK1, RPL6, EWSR1, ZMPSTE24, MAP2K3,
CSNK2A1, CPSF4, KLB, NFKB1, GTF3C4, NCAPD2, CLASP1, HSPA9, RPS21, SNRNP40, SRSF4, SQOR, AQR, STK10, EGFR, GAK, GOLGA2, LRRC8C, ATL3, RPL19, SFXN3, ETF1, MCM2, NONO, ATP1A1,
CHEK1, ALDH2, MSH6, CKS1B, MAPK14, TTN, LAD1, MTA3, CSE1L, PTCD3, GTF3C2, EPS8L2, TRAFD1, RPL32, MED14, RAVER1, SCYL2, ECT2, HNRNPUL1, ILF2, FAF1, LRRC59, DDX5, ALDH18A1, POLE,
SND1, ASAH1, PRKAA1, USP10, IKBIP, GNB3, MYG1, CLASP2, MOGS, NUCLEOLIN, PARP4, APEH, RMDN3, SRRM2, MAP7, DHX15, MLKL, SNRPA, RBM4, AP1B1, BTRC, RPL27, TUBA1C, CHM, CDC37,
ITGB4, BABAM2, AGRN, SF3B4, KHSRP, RACK1, WRNIP1, RPS16, ZNF510, MAD1L1, RPL27A, UBE2Q1, SLC7A5, COPG2, DRG1, NCAPG, FMR1, KRT15, WDR33, PIK3R4, SMC3, ENAH, ABRAXAS2, TUBB4B, ATP6V1B2,
EIF3H, SMN2, MRPS5, UBB, KRT17, SEC24A, HNRNPU, CCT8, CAP1, GNA13, GSN, SMURF2, UPF1, SEC63, RPS8, FAM120A, NPM1, PKN1, FYTTD1, NUP153, MYO1E, PABPN1, CPSF7, PAK1, POLR2B,
KRT8, MATR3, ACTR8, KRT6A, SRSF6, GEMIN4, GRWD1, GTF3C3, TARDBP, HSP90B1, MBD3, RPL3L, RPS3, PKM, PARVA, ZC3HC1, HDAC1, XPOT, SF3A3, PICALM, ARHGEF2, WASHC5, PSMD3, TRIM28, AIMP1,
TXNL1, RRBP1, IGF2BP1, TLN2, BCAP31, BUB1, EIF3D, CAD, LYZ, TRAF6, SNAPC4, DDX21, TUBA4A, UBE2N, VASP, NUMB, MRPS31, DYNC1H1, CHD1L, CSNK2A2, RANGAP1, TLN1, ESR2, EIF4G3, PREPL,
NELFB, YBEY, SNW1, TBKBP1, SHC1, ARHGAP4, DHX9, PABPC3, PCNT, SUFU, KDM1A, TRIP13, TMOD3, KRT10, MARS1, AFG2A, PRPF6, DOCK2, TMED10, ACTN1, HNRNPM, CPT1A, THAP1, UBE2M, ADK,
GTF2I, PDHA1, RPS27, SMARCA5, CSK, RBM7, SMC4, PPP2R5B, APOB, FIP1L1, NUP205, PURA, TUBB3, CLTC, RBM14, EEF1A1, VCP, TNK2, SFI1, MYO1C, GATAD2B, CUL3, DNM2, G3BP2, BUB1B,
LDHA, GNA12, S100A9, MLH1, STXBP2, PSAT1, SMARCD1, BRD2, AP2B1, KLC1, UCHL5, SRP9, SYMPK, NIPBL, ANAPC7, PAK4, PSMD6, PPP2CB, ARF4, H1-2, PPP2R5C, VDAC2, OAZ2, NFRKB, DDX19B,
NR2F2, PSME3, KRT77, MTREX, ELMO2, PTK2B, ANXA11, ATP2B3, MCM4, CTPS2, GANAB, COPS4, RFX1, CAT, MRPS15, RNF130, SNRPD1, ANAPC5, OTULINL, ZNF326, OAZ1, TUBG1, H1-1, EEF1D, PSMC5,
USP24, PRKN, SMC1A, STRAP, KHDRBS1, RAN, USP14, OLA1, CWC15, PPFIA1, AGPAT5, FHOD1, GPRC5A, RFC3, BRD8, RPL31, TIMM50, CDK11A, KRT18, ANP32A, KIF4A, PROSER2, PRDX1, ATP2A2, PSMC1,
TMED2, LMAN2, PPP1R2, KPNA2, IPO7, ESYT1, NSUN5, AP3B1, IDH2, TNPO2, ARAP1, SEC31B, IKBKG, RFC2, ETV6, HSP90AA1, SH3BP1, YBX3, RPS9, ERGIC3, NOMO1, SSUH2, MRPS22, DDX1, USP48,
PRICKLE1, PSTPIP2, IPO9, NAP1L1, SIPA1L2, PPP1CA, NBN, RING1, MACF1, MAP2K7, BLM, STK33, NR2F6, YWHAE, CARD9, NUDT21, EDC4, HNRNPAB, RRP12, EIF4A2, SEC23A, HNRNPF, CCT4, EXOC5, STK3,
ELAVL1, RPL23, SCAF8, MYO15B, POLD1, TMED9, ACTG2, PTBP2, SIRT7, ACIN1, AURKA, XPO7, LPCAT2, NUP188, DOCK1, TBK1, PRKAB2, CD40, CCAR1, CDK1, ATP1A3, SMARCC1, RAD50, DNTTIP1, SPTAN1,
ACTB, MAGED2, MYLK2, HSP90AB1, LRRC40, CALR, TRAP1, TNKS, FBXO22, LPCAT1, UNC45A, GYS1, HNRNPK, ABCD3, PELO, NFKB2, LIMS1, HAT1, ARK2N, COPS7A, SRSF11, CSNK2B, ATP4A, EIF4A3, CCT7,
ATAD3A, SHOC2, UQCRC2, PSMB4, LANCL1, EPB41L5, SF3B1, PABPC4, SLC1A5, GNAI2, PSMD4, PBRM1, KRT16, ACACA, TUBA1B, MDN1, REL, CUL1, RPL15, RPLP1, SSR4, BZW1, RPL7, GTPBP4, LRWD1,
SCRIB, KRT19, DNM1, HSPA1B, RPS2, CARS1, RPS6KA3, AMER1, TCOF1, INTS3, ITCH, PSMA2, DNM3, ARFIP1, MYL6, SRP72, EIF5B, LONP1, MAPK1, SLC3A2, TUBGCP3, APBB1IP, RIF1, HRNR, LIMA1,
KRT7, DIAPH3, IDS, GALK1, PRKDC, GNA14, ELOB, RPS27L, DDX41, ATP5F1A, RPS13, DPYSL2, ASB2, SPRR1B, IPO8, GARS1, HECW1, EIF2B4, PARVB, U2SURP, RFC4, PSMB7, AZI2, RPS10, PSMD12,
ARFGEF2, PIGK, GFPT1, RBMX, COPG1, CCT3, DSG1, COPS3, RPS19, CSNK1A1, PLS3, PRR4, INTS13, SEH1L, RBBP5, NOP56, DHCR24, ARCN1, ACLY, CORO7, KRT4, NCOR1, PTPN2, NIP7, RPL13,
KIF21A, EIF3I, KIF5B, RPL22, CPSF6, GOLGA4, ATR, RPL35A, MED24, EIF3E, ZNF638, NUP107, NANS, RPS23, KRT2, PCBP1, NCBP1, SENP3, SIN3A, NAT10, PWP1, ATP6V1H, ATG7, OGDH, CDC26,
EZR, INTS8, TANC2, LRRC47, ACTN3, MRPS21, GART, HSP90AA2P, GATAD2A, EIF3L, GNAL, SRPRA, NDC80, TPX2, MPP2, ATP5F1B, ATP2B1, CHERP, RPS6KA4, GABARAPL2, DARS1, CPNE3, HSPA5, EXOC1, THRAP3,
DDX50, CCNA2, KCNQ1, PPARG, ADNP, FANCI, RPL13A, KIF11, KCTD12, TIAL1, RPS14, PPP2R1B, CNOT12, GSDME, TPM3, LARS1, IMPDH2, HDAC6, RPS6KA6, IKBKE, TSG101, ANXA1, YWHAQ, CDK20, COPS5,
EEFSEC, RPL36, SMTN, NF1, CDK12, CHD7, PFKP, NOP58, KRT9, RPS4X, RPL12, UBE3C, PRPF19, CHMP2A, COPS8, MED1, COL8A1, CUL5, ARF5, FANCD2, IPO5, SQSTM1, RPN2, GSPT1, ATP2A1,
LRRC1, SNAI2, TTK, MYH9, KRT80, SMARCC2, EIF4A1, EIF3A, CHLSN, AP2A1, POLR2E, BRIX1, PRKACB, USP9Y, PSMC2, MTA2, SCYL1, RBM10, HNRNPC, PPP2R1A, PGK1, GCN1, TFG, RPLP0, HAUS7,
PLIN3, CNOT1, XPO4, KPNB1, YTHDC2, ALDH3A2, DCD, WDR5, SCFD2, FLII, TRRAP, BCLAF1, CGN, PSMB2, RNPEP, FER, ATAD3C, TUBGCP2, NUP93, HACD3, DDX6, UBE2C, PSMD14, HSPA8, PSMD13,
ELP1, VIM, SIK3, A2M, PLOD1, GOLGA3, CARD10, YWHAZ, FAF2, DCTN2, RPS6KA2, AARS1, VPS51, SMAD1, PAXIP1, IMMT, PRCC, ACAD11, PRKCA, PSMA7, SEC24C, CHD4, PSME1, RUVBL2, KIF5C,
TUBA1A, HBS1L, ACTR1A, MRPL44, PABPC1, SKP2, INO80D, NSUN2, ORC3, PPP1CC, RPS7, KRT5, FLG2, RPL11, OGDHL, CUL4B, GNAT3, BAG1, BRD7, FKBP8, CAPZA1, TUBA3E, RPL36AL, RFC5, PELP1,
DDX23, INTS6, PSMD7, CYFIP1, CHI3L1, PDLIM7, ERLIN1, VPS33B, RPL14, ITPK1, TUBB1, FLNC, PPP2R5A, GEMIN5, NUDC, PRKRA, PPA2, POLR3E, LMO7, CCT5, ARGLU1, EEF2, CDC23, PDCD6IP, FASN,
PDIA4, NBPF8, HR, SREK1, RPS6KA1, FUS, ARHGEF7, PRKAG1, LAS1L, UBA1, TUBB4A, IQGAP1, CHD8, YWHAG, SNX2, DDX47, SMARCA4, UBD, TRUB1, PSMB6, COLGALT1, CCDC106, NRG1, SERPINB12, PHGDH,
NEK9, EIF3C, ERC1, ALAD, RPS11, EIF4G1, RPS29, IKBKB, NUF2, HNRNPH1, SSR1, TNFAIP2, DNAJC9, RBM15, RBM39, PSMB1, RBM47, SYK, HNRNPA0, QARS, SERPINH1, LARP4B, SRSF1, HEATR4, SYNCRIP,
MED23, CPSF1, PRMT1, AHNAK, CPSF3, NR2C2, SRP19, CDC16, CDKN2AIP, USP39, ZNF33A, CALCOCO2, WDR62, TGM3, ARG1, MORF4L1, USP15, CTPS1, DDX39B, ACOX1, GNAS, ZNF460, EEF1A2, CYFIP2, CAMK2G,
ZWILCH, NIBAN2, MORF4L2, ELOC, TUBB, PRKAG2, ROCK2, ACTR2, FDFT1, EIF4G2

Link: http://www.ncbi.nlm.nih.gov/gene/5707
